Organism: Mus musculus
Source: miEAA, miRTarBase mature

microRNAs (4):
mmu-miR-136-5p, mmu-miR-9-5p, mmu-miR-703, mmu-miR-541-5p

microRNA set: Narf
